# Autosomal recessive spastic paraplegia type 21 ORPHA:101001

Organism: Homo sapiens
Source: Enrichr library Orphanet Augmented 2021
Set type: genes associated with a disease
Resource: http://www.orphadata.org/

Genes (101):
ADPGK, AGTRAP, APH1A, ARPC1B, ARPC2, ARPC3, ARPC4, ATP6V0B, ATP6V0E1, ATRAID, BCAP31, BRI3, BRK1, C14orf119, CIAO2A, CIB1, CKLF, CMTM6, COPZ1, CYB561D2, DNASE2, EDEM2, FTL, GABARAP, GLA,
GLB1, GNG5, HAUS4, HEXB, HIGD2A, JAGN1, JTB, LACTB, LAMTOR1, LAMTOR2, LAMTOR5, LSM10, LYSET, M6PR, METTL23, MLX, MPDU1, MSRB1, NAGA, NOP10, NPC2, ORAI1, ORAI3, ORMDL2, PARL,
PFN1, PGLS, POLR2G, PPP1CA, PPP4C, PPT1, PRELID1, PRR13, PSENEN, PSMB3, PSME1, PSME2, PSMG2, RAB5IF, RHOG, RNASEK, RNF114, RNF181, RNPEP, RTF2, S100A11, SCAMP2, SDF2, SDHD, SEC61B,
SELENOF, SERF2, SERP1, SERTAD3, SHKBP1, SLC50A1, SLC61A1, SLC66A3, SNX11, SNX17, SPG21, SSR2, SSR4, STYXL1, SURF1, TALDO1, TMEM179B, TMEM60, TRAPPC3, TSEN34, TSG101, TXNDC12, UXT, VASP, WDR83OS,
YIPF1
